# decreased protein localization to pre-autophagosomal structure

Organism: Schizosaccharomyces pombe
Source: PomBase single-locus phenotype annotations

A cell phenotype observed in the vegetative growth phase of the life cycle in which the localization of a protein to the pre-autophagosomal structure is decreased.

Genes whose perturbation gives this phenotype (13):
- atg4 (Atg8 deconjugator Atg4): atg4delta (deletion, microscopy) PMID:23950735
- atg14 (protein Atg14): atg14delta (deletion, microscopy) PMID:23950735
- atg7 (activating enzyme Atg7p): atg7delta (deletion, microscopy) PMID:23950735
- ctl1 (choline transmembrane transporter family protein): ctl1delta (deletion, microscopy) PMID:23950735
- atg16 (protein Atg16): atg16delta (deletion, microscopy) PMID:23950735
- atg9 (autophagy-associated protein Atg9): atg9delta (deletion, microscopy) PMID:23950735
- atg3 (autophagy-associated protein Atg3): atg3delta (deletion, microscopy) PMID:23950735
- atg1801 (WD repeat-containing protein Atg1801): atg1801-FTTG (amino_acid_mutation, Not assayed or wild type, microscopy) PMID:23950735; atg1801delta (deletion, microscopy) PMID:23950735
- atg5 (autophagy-associated protein Atg5): atg5delta (deletion, microscopy) PMID:23950735
- atg12 (autophagy-associated ubiquitin-like modifier Atg12): atg12delta (deletion, microscopy) PMID:23950735
- atg38 (protein Atg38): atg38-F178A,V181A (amino_acid_mutation, Not assayed or wild type, microscopy) PMID:31941401
- atg10 (autophagy C terminal domain family protein): atg10delta (deletion, microscopy) PMID:23950735
- atg6 (beclin family protein): atg6delta (deletion, microscopy) PMID:23950735

Identifier: FYPO:0002615
Synonyms: decreased protein localisation to pre-autophagosomal structure; decreased protein localization to PAS; decreased protein localization to pre-autophagosomal structure during vegetative growth; reduced protein localization to pre-autophagosomal structure
Parent terms: is a abnormal protein localization to pre-autophagosomal structure
